# dethiobiotin transmembrane transporter activity

Organism: Candida parapsilosis CDC317
Source: Gene Ontology annotations
Aspect: molecular function
Evidence codes: IEA electronic annotation

Enables the transfer of dethiobiotin from one side of a membrane to the other.

Genes annotated directly (1):
- CPAR2_802240 (uncharacterized protein): enables, IEA

Identifier: GO:1901604
Parent terms: is a monocarboxylic acid transmembrane transporter activity
